# TMEM97

Organism: Homo sapiens
Source: miEAA, miRTarBase mature

microRNAs (21):
hsa-miR-193b-3p, hsa-miR-203a-3p, hsa-miR-20a-5p, hsa-miR-3129-3p, hsa-miR-3190-3p, hsa-miR-4491, hsa-miR-4657, hsa-miR-4757-5p, hsa-miR-517-5p, hsa-miR-5583-5p, hsa-miR-5680, hsa-miR-6077, hsa-miR-6508-5p, hsa-miR-6744-3p, hsa-miR-6833-5p, hsa-miR-6878-3p, hsa-miR-7-5p, hsa-miR-769-5p, hsa-miR-7844-5p, hsa-miR-8067, hsa-miR-99b-3p
